Phenotype: absent dorsal pancreatic bud
Species: Xenopus laevis
Database: Xenbase phenotype annotations
Description: Absence of dorsal pancreatic bud.
Identifier: XPO:0124996
Synonyms: missing dorsal pancreatic bud

Genes whose perturbation gives this phenotype (4):
- hhex.L (hematopoietically expressed homeobox L homeolog): morpholino injection PMID:17507400
- hhex.S (hematopoietically expressed homeobox S homeolog): morpholino injection PMID:17507400
- ctnnb1.L (catenin beta 1 L homeolog): mRNA injection PMID:17507400
- ctnnb1.S (catenin beta 1 S homeolog): mRNA injection PMID:17507400
